ZNF696 (zinc finger protein 696)
Homo sapiens, ChEA3 tissue library, innate immunity

Content: genes co-expressed with the factor in samples of this tissue

Co-expressed genes (300):
KLHL35, NEXMIF, HDAC2, IPO9, ELAPOR2, TTLL1, PNMA1, SNAPC3, ZNF559-ZNF177, MYT1, ZNF197, SCN1A, FBXO21, FGD1, TMEM231, MACIR, SCRN3, RALGPS1, ASTN1, GIGYF2, ARHGEF9, GPR12, TEKT2, ABLIM1, SLC30A9,
SERBP1, HLTF, FOXK1, ENO1, TP53BP1, ZNF606, HECW1, SOCS7, AKAP1, ZNF385D, ZNF664, FBXO45, ZNF512, HNRNPU, ZNF251, FZD3, MTUS2, LIX1L, ARHGAP35, ZNF608, TMTC4, SPECC1L, KIF3A, PCDHB14, FOXP2,
MAP4, NAPB, ZNF418, CBX5, NONO, KDM1A, MATR3, TBC1D24, PRRC2B, LSM14B, BCL11B, DENND5B, PIP4K2B, DACH2, CBX1, CLCC1, NCBP2, PARP2, RP11-722G7.1, CASC3, ZNF607, SEPTIN7, ZFP1, KCTD1, SMARCC2,
ARMCX4, PCNX4, CLCN3, SEPTIN2, MYT1L, MSL1, AARS1, ZNHIT6, FNBP1L, RCCD1, LRRN3, ST8SIA1, ZNF770, HP1BP3, PTPN11, NAP1L1, ELAVL2, USP22, SANBR, GPR173, GOLGA2P10, ROBO1, MAGI3, YWHAZ, HACE1,
HNRNPR, UNC119B, PGK1, ALKBH5, AP3B2, CKAP5, ZFTA, CEP290, ABCA3, MPP2, BICD1, SS18L1, IMPACT, FBXW11, PCBP2, EML5, TRIM2, KBTBD7, IFT54, FAT3, NUCKS1, TLCD5, HTATSF1, TOP2B, ARL10,
AASDHPPT, KCNQ3, CNTNAP3B, RCN2, CEP250, PNMA2, RBFOX2, CNTN4, PPM1G, GET1, WNK3, KIAA1549, LSM14A, HNRNPDL, XKR4, ST6GAL2, KIF21A, AUTS2, CASTOR3P, PIK3R3, AP2B1, APP, PTPRG, AFDN, CNTN6,
AFAP1, PHF14, CEP97, TMEM178B, MYEF2, TTC3, SYT1, VWC2L, ALKBH8, P3H4, ASAP3, ADCY1, CACNG8, ZFYVE9, SOX4, CBFA2T2, SCN3A, ZKSCAN1, ARK2C, SOX11, CECR2, GRM3, MORN4, NMNAT2, RUNX1T1,
RFTN2, MAGI1, CDH8, SACS, GOLGA6L9, NEUROD6, SMC3, TOMM20, POU3F2, ADGRA3, TMEFF1, PNMA8A, ADGRB3, DHX40, PAK3, EFCAB7, MAP6, DZIP1, RNF157, DCX, GPC2, KDM3A, PPFIA2, C5orf24, YWHAG,
GRIA3, ABCB6, IFT172, HMGN1, DENR, KLHL23, ABI2, ENAH, CMTM4, BCL9, DYNLL2, FGF11, CTNND2, SCN3B, GOLGA2P7, KIAA0408, SET, ASXL3, B3GALNT1, TCF3, PEG3, ZNF74, KLF12, PPP1R9A, MYH10,
RAB3A, KIF5C, KAZN, DENND2A, ZNF334, KCTD3, SGCB, AKAP6, NRXN1, KLHDC2, MAP2, RCOR2, NUDT3, SCRN1, ENOX1, AGAP1, CASD1, CFAP263, ZIC1, DIRAS1, NCKAP5, POU3F4, TRO, DACH1, MAP1B,
PCDHB2, PREX2, BRD3OS, PCDHGB7, DCUN1D4, LMX1B, BSN, EBF2, PFN2, MPRIP, LRRC4C, ROBO2, VGLL4, IGSF3, ZNF536, THSD7A, PPFIA3, NREP, DPP10, ZFP30, SERTAD4, EGLN1, ZEB1, USP31, SOBP,
KLC1, NAP1L4, KIF5A, SPIN1, SFT2D3, NFIA, SEPTIN11, UNC13A, ANK2, RAB3C, CBX3, CXADR, ATCAY, PDE3A, SEMA6A, MTCL1, GRIN2B, ADAM22, UBTF, ZIC3, FIBIN, ABAT, RP3-403A15.5, NBEA, CACNA2D1
